GO term: nuclear pore inner ring
Species: Sus scrofa
Database: Gene Ontology annotations
Description: A subcomplex of the nuclear pore complex (NPC) that forms the inner rings of the core scaffold, a lattice-like structure that gives the NPC its shape and strength. In S. cerevisiae, the two inner rings are each composed of Nup192p, Nup188p, Nup170p and Nup157p. In vertebrates, the two inner rings are each composed of Nup205, Nup188 and Nup155. Components are arranged in 8-fold symmetrical 'spokes' around the central transport channel. A single 'spoke', can be isolated and is sometimes referred to as the Nup170 complex.
Identifier: GO:0044611
Synonyms: Nup170 complex
Parent terms: is a nuclear protein-containing complex; part of nuclear pore
Aspect: cellular component
Evidence codes: IBA biological aspect of ancestor

Genes annotated directly (3):
- NUP155 (nucleoporin 155): part of, IBA
- NUP188 (nucleoporin 188): part of, IBA
- NUP205 (nucleoporin 205): part of, IBA
